microRNA set: flavonoid binding (GO:0097243)
Species: Homo sapiens
Database: miEAA, GO Annotations indirect mature

microRNAs (68):
hsa-miR-519b-3p hsa-miR-3679-3p hsa-miR-1-3p hsa-miR-3916 hsa-miR-548ay-5p hsa-miR-4311 hsa-miR-548au-5p hsa-miR-519a-3p hsa-miR-150-5p hsa-miR-339-5p hsa-miR-130a-3p hsa-miR-548ae-5p hsa-miR-6859-5p hsa-miR-3125 hsa-miR-1276 hsa-miR-548n hsa-miR-548i hsa-miR-186-3p hsa-miR-301b-3p hsa-miR-4295 hsa-miR-301a-3p hsa-miR-583 hsa-miR-3666 hsa-miR-4668-3p hsa-miR-559
hsa-miR-8067 hsa-miR-4790-3p hsa-miR-3606-5p hsa-miR-548bb-5p hsa-miR-548d-5p hsa-miR-5680 hsa-miR-548g-3p hsa-miR-203a-3p hsa-miR-454-3p hsa-miR-548y hsa-miR-6073 hsa-miR-6508-5p hsa-miR-519c-3p hsa-miR-548as-5p hsa-miR-548h-5p hsa-miR-20b-3p hsa-miR-548am-5p hsa-miR-548b-5p hsa-miR-4280 hsa-miR-1264 hsa-miR-1257 hsa-miR-548w hsa-miR-125a-3p hsa-miR-921 hsa-miR-548ap-5p
hsa-miR-548ar-5p hsa-miR-548a-5p hsa-miR-130b-3p hsa-miR-548j-5p hsa-miR-6749-3p hsa-miR-548o-5p hsa-miR-548aq-5p hsa-miR-361-3p hsa-miR-18a-3p hsa-miR-548ad-5p hsa-miR-548ab hsa-miR-335-5p hsa-miR-548c-5p hsa-miR-98-5p hsa-miR-1183 hsa-miR-6124 hsa-miR-548ak hsa-miR-142-3p
